19797726-Table2a
Homo sapiens, Harmonizome dataset GeneSigDB Published Gene Signatures

Study: PMID:19797726
Link: http://genesigdb.org/genesigdb/signaturedetail.jsp?signatureId=19797726-Table2a
Set type: PubMedID
Association: gene-PubMedID associations by PubMedID of publication reporting gene signature
Measurement: association by data aggregation

Genes (11):
- BANK1 (B cell scaffold protein with ankyrin repeats 1)
- BCL11A (BCL11 transcription factor A)
- CD19 (CD19 molecule)
- CD22 (CD22 molecule)
- CD79A (CD79a molecule)
- CD79B (CD79b molecule)
- CEP43 (centrosomal protein 43)
- FCER2 (Fc epsilon receptor II)
- FCRL1 (Fc receptor like 1)
- MS4A1 (membrane spanning 4-domains A1)
- PAX5 (paired box 5)
